Organism: Caenorhabditis elegans
Source: Alliance of Genome Resources disease annotations
Evidence codes: IEA electronic annotation

Associated genes (2):
- tiar-1 (Cytotoxic granule-associated RNA binding protein tiar-1;RRM domain-containing protein): implicated via orthology, IEA based on TIA1 (Hsa)
- tiar-2 (RRM domain-containing protein): implicated via orthology, IEA based on TIA1 (Hsa)

Disease: amyotrophic lateral sclerosis type 26
An amyotrophic lateral sclerosis that is characterized by adult onset of upper and low motor neuron disease causing bulbar dysfunction and limb weakness and that has material basis in heterozygous mutation in the TIA1 gene on chromosome 2p13.
Identifier: DOID:0081380
Synonyms: ALS26; amyotrophic lateral sclerosis 26; amyotrophic lateral sclerosis-26 with or without frontotemporal dementia
Parent terms: is a autosomal dominant disease; is a amyotrophic lateral sclerosis
